# dopamine biosynthetic process from tyrosine

Organism: Danio rerio
Source: ZFIN single-gene phenotypes, by affected structure or process
Aspect: biological process

The chemical reactions and pathways resulting in the formation of dopamine (3,4-dihydroxyphenylethylamine) from L-tyrosine, via the metabolic precursor 3,4-dihydroxy-L-phenylalanine (L-dopa). Dopamine is a catecholamine neurotransmitter and a metabolic precursor of norepinephrine and epinephrine.

Genes whose perturbation gives this phenotype (1):
- th (tyrosine hydroxylase): (decreased occurrence) TL + MO1-th ZDB-PUB-120813-11; (decreased occurrence) TL + MO2-th ZDB-PUB-120813-11

Identifier: GO:0006585
Synonyms: dopamine anabolism from tyrosine; dopamine formation from tyrosine; dopamine synthesis from tyrosine
Parent terms: is a dopamine biosynthetic process
